Organism: Rattus norvegicus
Source: miEAA, miRBase Seed family mature

microRNAs (1):
rno-miR-503-3p

microRNA set: GAGUAUU
